Relations of Homo sapiens MMACHC in curated interaction databases, through Pathway Commons

MMACHC interacts with BNIP5 (BioGRID) [PMID 33961781]; CCT2 (BioGRID) [PMID 33961781]; CCT3 (BioGRID) [PMID 33961781]; CCT4 (BioGRID) [PMID 33961781]; CCT6A (BioGRID) [PMID 33961781]; CCT6B (BioGRID) [PMID 33961781]; CCT7 (BioGRID) [PMID 33961781]; MMADHC (IntAct/BioGRID) [PMID 21071249, 26483544]; MTR (IntAct) [PMID 23825108]; PDCL (BioGRID) [PMID 33961781]; PLEKHA4 (BioGRID) [PMID 31091453]; PRNP (BioGRID) [PMID 36543142]; SELENBP1 (IntAct/BioGRID) [PMID 28514442, 33961781]; TCP1 (BioGRID) [PMID 33961781]; TEPSIN (BioGRID) [PMID 33961781]; TRIM25 (BioGRID) [PMID 29117863]; UBE2L3 (BioGRID) [PMID 26344197].